# microtubule nucleator activity

Organism: Arabidopsis thaliana
Source: Gene Ontology annotations
Aspect: molecular function
Evidence codes: IBA biological aspect of ancestor

The action of a molecule that provides a shape mimicking the end of a microtubule to seed the formation of a new microtubule via self-assembly.

Genes annotated directly (2):
- GCP2 (gamma-tubulin complex protein 2): enables, IBA
- TUBG1 (gamma-tubulin): enables, IBA

Identifier: GO:0140490
Synonyms: microtubule nucleation template activity
Parent terms: is a molecular template activity
